# aerobic respiration

Organism: Nakaseomyces glabratus CBS 138
Source: Gene Ontology annotations
Aspect: biological process
Evidence codes: IEA electronic annotation

The enzymatic release of energy from inorganic and organic compounds (especially carbohydrates and fats) which requires oxygen as the terminal electron acceptor.

Genes annotated directly (3):
- Cgai1: acts upstream of or within, IEA
- Cgai2: acts upstream of or within, IEA
- Cgai3: acts upstream of or within, IEA

Further genes annotated to more specific terms (34):
- ATP2 (F1F0 ATP synthase subunit beta)
- CAGL0I04136g
- COX2
- CAGL0K01705g
- CIT1 (citrate (Si)-synthase CIT1)
- KGD1 (alpha-ketoglutarate dehydrogenase KGD1)
- CAGL0L06798g
- COX12 (cytochrome c oxidase subunit VIb)
- FBA1 (fructose-bisphosphate aldolase FBA1)
- CAGL0E03850g
- CAGL0G10153g
- CAGL0I05698g
- KGD2 (dihydrolipoyl transsuccinylase)
- COX3
- CAGL0E05610g
- COX1
- SDH1
- CAGL0L06204g
- CAGL0E01705g
- cytB
- IDH2 (isocitrate dehydrogenase (NAD(+)) IDH2)
- ATP22 (Atp22p)
- ATP3 (F1F0 ATP synthase subunit gamma)
- GLK1
- GND1 (phosphogluconate dehydrogenase (decarboxylating) GND1)
- LSC2 (succinate--CoA ligase (GDP-forming) subunit beta)
- TPI1 (triose-phosphate isomerase TPI1)
- CYC1 (cytochrome c isoform 1)
- IDH1 (isocitrate dehydrogenase (NAD(+)) IDH1)
- CAGL0K11297g
- CAGL0D01958g
- CAGL0B03663g
- PGI1 (glucose-6-phosphate isomerase)
- CAGL0M10549g

Identifier: GO:0009060
Parent terms: is a cellular respiration
Child terms with annotated genes: glycolytic process (9); tricarboxylic acid cycle (12); oxidative phosphorylation (13); aerobic electron transport chain (9)
